Diabetes Mellitus
Homo sapiens, Enrichr library PhenGenI Association 2021

Set type: genes mapped to variants associated with a trait
Resource: https://www.ncbi.nlm.nih.gov/gap/phegeni

Genes (326):
ABCA12, ADAM10, ADAMTS9-AS2, ADGRA3, ADGRB3, AGMO, AJAP1, AKR1B1P6, ALK, AMIGO2, APOB, APOC1, ARID1B, ARL6IP1P3, ARMC2, ASAP1, ASCL4, ATF6, ATP2B1, ATP6V0A4, ATP8A1, BAZ1B, BCAS3, BCL3, BDH1,
BSX, C1QBPP1, C4orf50, CASC17, CCDC137P1, CCDC59, CD24P2, CD58, CDH3, CDHR5, CELSR2, CERT1, CETP, CFAP54, CHCHD2P10, CHN2, CHST11, CIR1P1, CISD2, CLPTM1L, CNOT6LP1, CNTNAP2, COLEC10, CPM, CPSF6,
CSMD1, CSMD3, CTD-2154B17.1, CTNND2, CTSC, CYLC2, CYP4A11, CYP4X1, DBH, DCC, DHRS11, DICER1, DIRC3, DLG1-AS1, DMRTA1, DNAH2, DNAJA1P4, DNAJC19P9, DPF3, EI24P5, EXOC5P1, FADS1, FAM163B, FBN2, FBXL7,
FDPSP6, FERD3L, FLRT2, FRK, FTH1P3, FTO, GALC, GAPDHP44, GAS1, GCC1, GCKR, GLRX, GRHL1, GSPT1, GTF3AP5, GYPA, HAND1, HERPUD1, HGC6.3, HMGCR, HNRNPA1P13, HNRNPA1P31, HNRNPA3P5, HS6ST1, HSPD1P11,
IGF1, IMPDH1P4, IPCEF1, IRF7, ITPK1, KIF25-AS1, KRT18P32, KRT18P51, KRT8P37, KRT8P46, LARP1BP1, LEPR, LHX5, LINC00159, LINC00358, LINC00469, LINC00708, LINC00861, LINC00870, LINC00871, LINC00877, LINC00906, LINC00907, LINC01029, LINC01122,
LINC01152, LINC01234, LINC01550, LINC02914, LINC03122, LIPC, LMO1, LOC100506023, LOC101927100, LOC101927366, LOC101927676, LOC101928263, LOC101928322, LOC101928694, LOC101929241, LOC101929560, LOC102723704, LOC102724120, LOC401040, LOC730100, LPIN3, LPL, LSM1P1, LSP1P3, LYPLA1P2,
MAGI1, MAL2, MALRD1, MAML3, MANBA, MAPRE1P2, MGAT4C, MINDY2, MIPEPP2, MIR297, MIR3144, MIR3166, MIR3612, MIR4417, MIR4492, MIR4719, MIR4786, MIR548AQ, MIR5579, MIR5580, MIS18A, MN1, MON1B, MRPL15, MRPS35P1,
MRPS36P1, MTA3, MX1, MYL12B, MYO5B, NALF1, NDE1P1, NFIA, NFKB1, NHLRC1, NMTRV-TAC1-1, NPBWR1, NRBP1, NXPH1, OPCML, OXER1, PARP15, PBX2P1, PCDH7, PDE4D, PDILT, PGBD4P8, PGM1, PIK3C3, PIRAT1,
PITX2, PLCG1, PLEKHH2, PMCH, PNPT1P2, POC5, POLK, POLR1F, PPIAP24, PPP1R2C, PROK2, PSMC6P2, PTPRD, PTPRT, PURPL, PWWP2AP1, PXYLP1, RAB22A, RAB6B, RAC1P8, RBM47, RBMS3, RIMKLBP2, RNA5SP208, RNA5SP257,
RNA5SP279, RNA5SP87, RNU7-2P, ROBO2, ROR1, RORA, RPL13AP15, RPL13AP24, RPL14P1, RPL15P2, RPL15P22, RPL18P4, RPL23AP81, RPL30P9, RPL31P31, RPL31P42, RPL31P59, RPL34P23, RPL35AP19, RPL36AP23, RPL39P10, RPL3P6, RPL6P25, RPL6P5, RPL7L1P9,
RPL9P19, RPS12P12, RPS26P51, RPS3AP46, RPS6KA2, RPS6P13, SALL3, SAP30L, SAXO6, SDK2, SEMA5B, SEPTIN2P1, SERPINB2, SERPINB7, SETBP1, SGCZ, SIK3, SLC15A4, SLC16A9, SLC25A1P5, SLC27A6, SLC30A3, SLC38A4, SLC39A8, SLC6A15,
SLC9A9, SLC9B1, SMARCA2, SNORD3F, SNTB1, SORBS2, SPOCK1, SPSB4, SRL, STARP1, STOX2, SUGP1, SUMO2P5, SVIL, TCF7L2, TDRD15, TEAD4, TENM4, THEMIS3P, TLR1, TLR6, TMED7-TICAM2, TMEFF2, TMEM114, TMPRSS2,
TNS1, TRA2B, TRAPPC11, TRIB1, TRK-TTT1-1, TTC12, TTC39A, TTC39B, TVP23C-CDRT4, UBA52P6, UBE2D3, UMOD, UPK2, VAPB, VN1R57P, WFS1, WSCD2, WWOX, XIRP1, ZC3H11B, ZCCHC8, ZFHX3, ZNF385B, ZNF800, ZPR1,
ZYG11AP1
